# DAZAP1

Organism: Homo sapiens
Source: miEAA, NPInter precursor

microRNAs (5):
hsa-mir-222, hsa-mir-320a, hsa-mir-29c, hsa-mir-6766, hsa-mir-150
